Organism: Homo sapiens
Source: Harmonizome dataset HuGE Navigator Gene-Phenotype Associations
Set type: phenotype
Association: gene-phenotype associations by automated GWAS curation
Measurement: genetic association by text-mining

Genes (91):
NQO2, LGALS3, DHX35, BRAF, BRCA1, GPC1, HLA-DRB1, HRAS, RNF43, FASLG, FAS, TERF1, PTCSC3, TPP1, ABCB1, TERF2, NRG1, ATM, DIRC3, CYP7B1, HLA-DQB1, GNB3, CYP24A1, TLR1, MIR146A,
HLA-DQA1, EZH2, MIR149, MC1R, NRAS, PSCA, P2RX7, WDR3, BRCA2, NKX2-1, ITGB1, IL16, EGFR, MIR499A, LIG4, KRAS, TINF2, TERT, PTPRJ, FOXE1, PALB2, NQO1, TP53, PRKDC, AKT1,
RAD52, NAT2, GSTT1, MTF1, ITGB2, MSH2, XRCC3, GSTP1, SPATA13, POT1, XAF1, PAX8, HLA-C, XRCC1, IDH1, NTRK1, GNAS, TLR6, EGF, IL10, RAP1A, MSH6, RAD51, XRCC4, RASA1,
TLR10, GSTO1, CYP1A1, FANCC, PIK3CA, RET, HLA-G, RAP1B, IL6, MLH1, MIR196A2, GSTM1, ARSB, PPARG, TERC, CYP2R1

Gene list: Carcinoma, Papillary
